Relations of Homo sapiens SNX18 in curated interaction databases, through Pathway Commons

SNX18 interacts with ABI2 (IntAct/BioGRID) [PMID 32296183]; ADAM10 (IntAct) [PMID 25036101]; ADAM17 (IntAct) [PMID 25036101]; ADAM8 (IntAct) [PMID 25825872]; ADAM9 (IntAct) [PMID 25825872]; ADAMTS1 (BioGRID) [PMID 33961781]; ANKRD28 (IntAct/BioGRID) [PMID 24255178]; ARIH1 (BioGRID) [PMID 27565346]; ASIP (BioGRID) [PMID 33961781]; ATG14 (BioGRID) [PMID 23878278]; ATG16L1 (BioGRID) [PMID 23878278]; AURKA (IntAct/BioGRID) [PMID 26186194, 28514442, 32707033, 33961781]; BCAR1 (IntAct) [PMID 28007913]; BICD1 (BioGRID) [PMID 28718761]; BMI1 (IntAct) [PMID 34316702]; BMP2 (BioGRID) [PMID 33961781]; BRD2 (BioGRID) [PMID 30554943]; BRD4 (BioGRID) [PMID 30554943]; C5orf24 (BioGRID) [PMID 33961781]; CBL (BioGRID/HPRD) [PMID 17072306]; CCNF (BioGRID) [PMID 36114006]; CD2AP (HPRD) [PMID 17072306]; CD44 (IntAct/BioGRID) [PMID 28514442, 33961781]; CD6 (BioGRID) [PMID 33961781]; CDC16 (IntAct/BioGRID) [PMID 28514442, 33961781].
SNX18 interacts with CFTR (IntAct) [PMID 36012204]; CPSF7 (IntAct/BioGRID) [PMID 32296183]; CUL1 (IntAct/BioGRID) [PMID 21145461]; CYB561A3 (BioGRID) [PMID 23146885]; CYSRT1 (IntAct/BioGRID) [PMID 32296183]; DISC1 (BioGRID) [PMID 33961781]; DNM2 (BioGRID) [PMID 26923255]; DPPA4 (IntAct/BioGRID) [PMID 32296183]; DYRK1A (BioGRID) [PMID 30773093]; EFNB1 (BioGRID) [PMID 33961781]; EWSR1 (BioGRID) [PMID 24999758]; EXOC1 (IntAct) [PMID 31413325]; FASLG (IntAct/BioGRID) [PMID 19807924]; FBXO11 (BioGRID) [PMID 33961781]; FMR1 (IntAct) [PMID 31413325]; GABARAP (BioGRID) [PMID 23878278]; GOLGA2 (IntAct/BioGRID) [PMID 32296183]; GRAP2 (IntAct/BioGRID) [PMID 26186194, 28514442, 33961781]; GRB2 (IntAct/BioGRID/HPRD) [PMID 17072306, 21706016, 28514442, 31980649, 33961781]; H2AC4 (BioGRID) [PMID 27248496]; H2AC8 (BioGRID) [PMID 27248496]; HSF2BP (IntAct/BioGRID) [PMID 32296183]; HSPB2 (IntAct/BioGRID) [PMID 32296183]; HSPB2-C11orf52 (BioGRID) [PMID 32296183]; ITCH (IntAct/BioGRID) [PMID 20491914].
SNX18 interacts with KHDRBS3 (IntAct/BioGRID) [PMID 32296183]; KRT2 (BioGRID) [PMID 33961781]; KRTAP1-1 (IntAct/BioGRID) [PMID 32296183]; KRTAP6-3 (BioGRID) [PMID 32296183]; LAG3 (BioGRID) [PMID 33961781]; MAP1LC3B (BioGRID) [PMID 23878278]; MDFI (IntAct/BioGRID) [PMID 32296183]; MEX3B (BioGRID) [PMID 29395067]; MSS51 (IntAct/BioGRID) [PMID 32296183]; PDPK1 (IntAct/BioGRID) [PMID 31980649]; PIGF (BioGRID) [PMID 33961781]; PPP1R15A (IntAct) [PMID 29109149]; PRECSIT (BioGRID) [PMID 33961781]; PRKN (BioGRID) [PMID 35256949]; PTPN21 (IntAct/BioGRID) [PMID 32296183]; RAB11FIP5 (IntAct) [PMID 24591568]; RAMP1 (BioGRID) [PMID 33961781]; RBX1 (BioGRID) [PMID 33961781]; RELL1 (IntAct/BioGRID) [PMID 28514442, 33961781]; RIN3 (IntAct/BioGRID) [PMID 32552912]; RNGTT (BioGRID) [PMID 27432908]; RYBP (IntAct) [PMID 34316702]; SDC2 (IntAct/BioGRID) [PMID 28514442, 33961781]; SH3KBP1 (HPRD) [PMID 17072306]; SIRT6 (BioGRID) [PMID 34244565].
SNX18 interacts with SKP1 (BioGRID) [PMID 33961781]; SLU7 (BioGRID) [PMID 33961781]; SNX33 (BioGRID) [PMID 33961781]; SNX8 (IntAct) [PMID 23085988]; SNX9 (IntAct) [PMID 23085988]; SOS1 (IntAct/HPRD) [PMID 14679214]; SOS2 (IntAct/HPRD) [PMID 14679214]; SOX2 (BioGRID) [PMID 34732716]; STAU1 (BioGRID) [PMID 36232890]; TRIM67 (BioGRID) [PMID 36215168]; UBR2 (BioGRID) [PMID 25582440]; VDR (BioGRID) [PMID 33961781]; XPO1 (BioGRID) [PMID 26673895]; ZBTB42 (IntAct/BioGRID) [PMID 32296183]; ZBTB44 (BioGRID) [PMID 33961781]; ZNF74 (BioGRID) [PMID 33961781]; ZNF764 (IntAct/BioGRID) [PMID 28514442, 33961781]; ZNF784 (BioGRID) [PMID 33961781].